GO term: response to exogenous dsRNA
Species: Rattus norvegicus
Database: Gene Ontology annotations
Description: Any process that results in a change in state or activity of a cell or an organism (in terms of movement, secretion, enzyme production, gene expression, etc.) as a result of an exogenous double-stranded RNA stimulus.
Identifier: GO:0043330
Synonyms: response to exogenous double-stranded RNA
Parent terms: is a response to dsRNA
Child terms with annotated genes: cellular response to exogenous dsRNA (18); immune response involved in response to exogenous dsRNA (1)
Aspect: biological process
Evidence codes: IBA biological aspect of ancestor; IEA electronic annotation; IEP expression pattern; ISO sequence orthology

Genes annotated directly (7):
- Irak3 (interleukin-1 receptor-associated kinase 3): involved in, IEA; ISO
- Eif2ak2 (eukaryotic translation initiation factor 2-alpha kinase 2): involved in, IEP PMID:15920723
- Tlr3 (toll-like receptor 3): acts upstream of or within, ISO | involved in, IEA
- Rig1 (RNA sensor RIG-1): acts upstream of or within, ISO | involved in, IEA
- Ifnb1 (interferon beta 1): acts upstream of or within, ISO | involved in, IBA
- Slc22a4 (solute carrier family 22 member 4): involved in, IEP PMID:31951958
- Ticam1 (TIR domain containing adaptor molecule 1): acts upstream of or within, ISO | involved in, IEA; ISO

Genes annotated directly: acts upstream of or within, ISO (16):
Stat4, Kcnj8, Ripk2, Card9, Nfkbia, Stat1, Rftn1, Ddx1, Mapk1, Nod2, Irf3, Dhx36, Mapk3, Rftn2, Slc3a2, Ddx21

Genes annotated directly: involved in, IBA (8):
- Ifna4 (interferon, alpha 4)
- LOC120103158 (interferon alpha-12-like)
- LOC120103159 (interferon alpha-12-like)
- Ifnk (interferon kappa)
- Ifna1 (interferon, alpha 1)
- Ifna5 (interferon, alpha 5)
- Ifne (interferon, epsilon)
- Ifna4l1 (interferon, alpha 4 like 1)

Further genes annotated to more specific terms (15):
- Camp (cathelicidin antimicrobial peptide)
- Cgas (cyclic GMP-AMP synthase)
- Ciita (class II, major histocompatibility complex, transactivator)
- Dhx9 (DExH-box helicase 9)
- Hcfc2 (host cell factor C2)
- Ifih1 (interferon induced with helicase C domain 1)
- Irf1 (interferon regulatory factor 1)
- Mavs (mitochondrial antiviral signaling protein)
- Mul1 (mitochondrial E3 ubiquitin protein ligase 1)
- Oas1a (2'-5' oligoadenylate synthetase 1A)
- Oas3 (2'-5'-oligoadenylate synthetase 3)
- Pqbp1 (polyglutamine binding protein 1)
- Sting1 (stimulator of interferon response cGAMP interactor 1)
- Zc3hav1 (zinc finger CCCH-type containing, antiviral 1)
- Zcchc3 (zinc finger CCHC-type containing 3)
